Organism: Homo sapiens
Source: MSigDB 2026.2.Hs, GO biological process

Members (86):
TRAF3IP2, XRCC4, LIG4, FCRL3, MLH1, TNF, RBP4, TMBIM6, CCR6, PRKDC, SAMHD1, KMT5C, SHLD3, DNAJB9, SLC15A4, KMT5B, IL5, CR1, XCL1, MSH2, REV1, PARP3, TP53BP1, XBP1, IL40,
TLR9, IL13, MSH3, TCF3, TNFSF4, TNFRSF4, IL4, RNF8, CYREN, YY1, MZB1, SANBR, IL33, PAXIP1, EXOSC3, SHLD2, IL21, NCAPH, HSPD1, GALNT2, POLL, PHB2, CTNNBL1, IL6, SASH3,
CD22, CLCF1, AICDA, BTK, TNFSF13, PHB1, IL10, MCM3AP, RIF1, SUPT6H, HMCES, TFRC, EXOSC6, FCGR2B, SMC4, STX4, SHLD1, NHEJ1, GPI, CD86, RNF168, MSH6, NBN, PMS2, MAD2L2,
IL2, PCYT1A, BATF, PTPRC, SMC2, EPHB2, NFKBIZ, POLQ, TGFB1, CD40LG, HLA-E

Gene set: GOBP_IMMUNOGLOBULIN_PRODUCTION
immunoglobulin production
Exact source: GO:0002377
